GO term: energy homeostasis
Organism: Mus musculus
Source: Gene Ontology annotations
Aspect: biological process
Evidence codes: IBA biological aspect of ancestor; IDA direct assay; IEA electronic annotation; IGI genetic interaction; IMP mutant phenotype; ISO sequence orthology; ISS sequence or structural similarity
Any process involved in the balance between food intake (energy input) and energy expenditure.
Identifier: GO:0097009
Parent terms: is a multicellular organismal-level homeostasis
Child terms with annotated genes: response to dietary excess (48)

Genes annotated directly (117):
- Acacb (acetyl-Coenzyme A carboxylase beta): involved in, IMP PMID:12920182
- Acbd7 (acyl-Coenzyme A binding domain containing 7): acts upstream of or within, IMP PMID:26880548
- Adam29 (a disintegrin and metallopeptidase domain 29): acts upstream of or within, IMP (occurs in fibroblast) PMID:38966569
- Alk (anaplastic lymphoma kinase): involved in, IMP PMID:32442405
- Alkal2 (ALK and LTK ligand 2): acts upstream of or within, IMP PMID:35412887
- Ampd2 (adenosine monophosphate deaminase 2): acts upstream of or within, IMP (occurs in heart) PMID:23911318; IMP (occurs in liver) PMID:23911318; IMP (occurs in brain) PMID:23911318; ISO | involved in, IEA
- Ampd3 (adenosine monophosphate deaminase 3): acts upstream of or within, IMP (occurs in heart) PMID:23911318; IMP (occurs in liver) PMID:23911318; IMP (occurs in brain) PMID:23911318
- Bcat2 (branched chain aminotransferase 2, mitochondrial): involved in, IMP PMID:17767905
- Bcl7a (B cell CLL/lymphoma 7A): acts upstream of or within, IMP (part of cell differentiation; occurs in neural progenitor cell; occurs in mitochondrion) PMID:36305367
- Bmal1 (basic helix-loop-helix ARNT like 1): involved in, IDA (occurs in white adipocyte) PMID:36977414
- Bmp8b (bone morphogenetic protein 8b): involved in, IMP PMID:22579288
- Bola3 (bolA family member 3): acts upstream of or within, IMP PMID:32313871
- C1qtnf9 (C1q and tumor necrosis factor related protein 9): acts upstream of or within, IDA PMID:23842676
- Ccdc198 (coiled-coil domain containing 198): involved in, IMP PMID:37248239
- Ccdc92 (coiled-coil domain containing 92): acts upstream of or within, IMP PMID:36594018
- Ccl2 (C-C motif chemokine ligand 2): acts upstream of or within, IMP PMID:17911106
- Cd36 (CD36 molecule): involved in, IMP PMID:23557700; ISO
- Ceacam2 (CEA cell adhesion molecule 2): acts upstream of or within, IMP PMID:20381490; IMP PMID:22159884
- Cebpa (CCAAT/enhancer binding protein alpha): involved in, IDA (occurs in white adipocyte) PMID:36977414
- Col6a1 (collagen, type VI, alpha 1): acts upstream of or within, IMP PMID:19114551
- Crebbp (CREB binding protein): acts upstream of or within, ISO
- Crtc1 (CREB regulated transcription coactivator 1): acts upstream of or within, IMP PMID:19734865
- Crtc3 (CREB regulated transcription coactivator 3): acts upstream of or within, IMP PMID:21164481
- Dll1 (delta like canonical Notch ligand 1): involved in, IMP PMID:19562077
- Edn2 (endothelin 2): acts upstream of or within, IMP PMID:23676500
- Eif4g1 (eukaryotic translation initiation factor 4, gamma 1): involved in, ISO
- Enho: involved in, IEA; ISO
- Fabp1 (fatty acid binding protein 1, liver): acts upstream of or within, IMP PMID:23990461
- Fabp2 (fatty acid binding protein 2, intestinal): acts upstream of or within, IMP PMID:23990461
- Fcor (Foxo1 corepressor): involved in, IMP PMID:22510882
- Flcn (folliculin): involved in, IMP PMID:23150719
- Fmo1 (flavin containing monooxygenase 1): acts upstream of or within, IGI with Fmo2, Fmo4 PMID:24792439
- Fmo2 (flavin containing monooxygenase 2): acts upstream of or within, IGI with Fmo1, Fmo4 PMID:24792439
- Fmo4 (flavin containing monooxygenase 4): acts upstream of or within, IGI with Fmo1, Fmo2 PMID:24792439
- Gdf15 (growth differentiation factor 15): involved in, IDA PMID:37380764
- Gpbar1 (G protein-coupled bile acid receptor 1): involved in, IDA PMID:16400329
- Gpr82 (G protein-coupled receptor 82): acts upstream of or within, IMP PMID:22216272 | involved in, IBA
- Guca2b (guanylate cyclase activator 2b): involved in, IMP PMID:24898144
- Gusb (glucuronidase, beta): acts upstream of or within, IMP PMID:17911106
- Igf2bp2 (insulin-like growth factor 2 mRNA binding protein 2): acts upstream of or within, IMP PMID:25863250
- Irx3 (Iroquois related homeobox 3): involved in, IDA PMID:24646999
- Lep (leptin): involved in, IDA PMID:36977414
- Lepr (leptin receptor): involved in, IMP PMID:12594516; IMP PMID:25383904
- Lipa (lipase A, lysosomal acid type): acts upstream of or within, IMP PMID:30639734
- Mapk8 (mitogen-activated protein kinase 8): involved in, IDA (occurs in white adipocyte) PMID:36977414
- Mchr1 (melanin-concentrating hormone receptor 1): involved in, IMP PMID:12072376
- Metrnl (meteorin, glial cell differentiation regulator-like): involved in, IDA PMID:24906147; IBA
- Mex3c (mex3 RNA binding family member C): acts upstream of or within, IMP PMID:22927639
- Mfsd2a (MFSD2 lysolipid transporter A, lysophospholipid): acts upstream of or within, IMP PMID:23209793
- Mir1193 (microRNA 1193): involved in, IMP PMID:25124681
- Mir1197 (microRNA 1197): involved in, IMP PMID:25124681
- Mir134 (microRNA 134): involved in, IMP PMID:25124681
- Mir154 (microRNA 154): involved in, IMP PMID:25124681
- Mir299a (microRNA 299a): involved in, IMP PMID:25124681
- Mir299b (microRNA 299b): involved in, IMP PMID:25124681
- Mir300 (microRNA 300): involved in, IMP PMID:25124681
- Mir323 (microRNA 323): involved in, IMP PMID:25124681
- Mir329 (microRNA 329): involved in, IMP PMID:25124681
- Mir369 (microRNA 369): involved in, IMP PMID:25124681
- Mir376a (microRNA 376a): involved in, IMP PMID:25124681
- Mir376b (microRNA 376b): involved in, IMP PMID:25124681
- Mir376c (microRNA 376c): involved in, IMP PMID:25124681
- Mir377 (microRNA 377): involved in, IMP PMID:25124681
- Mir379 (microRNA 379): involved in, IMP PMID:25124681
- Mir380 (microRNA 380): involved in, IMP PMID:25124681
- Mir381 (microRNA 381): involved in, IMP PMID:25124681
- Mir382 (microRNA 382): involved in, IMP PMID:25124681
- Mir409 (microRNA 409): involved in, IMP PMID:25124681
- Mir410 (microRNA 410): involved in, IMP PMID:25124681
- Mir411 (microRNA 411): involved in, IMP PMID:25124681
- Mir412 (microRNA 412): involved in, IMP PMID:25124681
- Mir453 (microRNA 453): involved in, IMP PMID:25124681
- Mir485 (microRNA 485): involved in, IMP PMID:25124681
- Mir487b (microRNA 487b): involved in, IMP PMID:25124681
- Mir494 (microRNA 494): involved in, IMP PMID:25124681
- Mir495 (microRNA 495): involved in, IMP PMID:25124681
- Mir496a (microRNA 496a): involved in, IMP PMID:25124681
- Mir496b (microRNA 496b): involved in, IMP PMID:25124681
- Mir539 (microRNA 539): involved in, IMP PMID:25124681
- Mir541 (microRNA 541): involved in, IMP PMID:25124681
- Mir543 (microRNA 543): involved in, IMP PMID:25124681
- Mir544 (microRNA 544): involved in, IMP PMID:25124681
- Mir654 (microRNA 654): involved in, IMP PMID:25124681
- Mir666 (microRNA 666): involved in, IMP PMID:25124681
- Mir667 (microRNA 667): involved in, IMP PMID:25124681
- Mir668 (microRNA 668): involved in, IMP PMID:25124681
- Mir679 (microRNA 679): involved in, IMP PMID:25124681
- Mir758 (microRNA 758): involved in, IMP PMID:25124681
- Mrap2 (melanocortin 2 receptor accessory protein 2): involved in, IMP PMID:23869016
- Naglu (alpha-N-acetylglucosaminidase (Sanfilippo disease IIIB)): acts upstream of or within, IMP PMID:17911106
- Nmu (neuromedin U): involved in, IMP PMID:15448684; ISO; IEA
- Nr1d2 (nuclear receptor subfamily 1, group D, member 2): involved in, IMP PMID:15623503
- Nr4a3 (nuclear receptor subfamily 4, group A, member 3): involved in, IMP PMID:19523439; IMP PMID:23897430
- Oma1 (OMA1 zinc metallopeptidase): involved in, IMP PMID:22433842
- Otud3 (OTU domain containing 3): acts upstream of or within, ISO
- Pask (PAS domain containing serine/threonine kinase): involved in, IMP PMID:17878307
- Pik3ca (phosphatidylinositol-4,5-bisphosphate 3-kinase catalytic subunit alpha): acts upstream of or within, IMP PMID:24691033
- Pm20d1 (peptidase M20 domain containing 1): involved in, IMP PMID:27374330
- Ppard (peroxisome proliferator activator receptor delta): involved in, IMP (occurs in brown adipose tissue) PMID:19345188; IBA; IEA; ISO
- Ppargc1a (peroxisome proliferative activated receptor, gamma, coactivator 1 alpha): acts upstream of, IMP (occurs in brown adipose tissue) PMID:19345188 | involved in, IMP PMID:23150719; IBA
- Ppargc1b (peroxisome proliferative activated receptor, gamma, coactivator 1 beta): involved in, IBA
- Pprc1 (peroxisome proliferative activated receptor, gamma, coactivator-related 1): involved in, IBA
- Prcp (prolylcarboxypeptidase (angiotensinase C)): acts upstream of or within, IMP PMID:22202165; IMP PMID:22454290
- Prkaa1 (protein kinase, AMP-activated, alpha 1 catalytic subunit): involved in, IDA (occurs in white adipocyte) PMID:36977414; ISS; ISO; IEA
- Rrp8 (ribosomal RNA processing 8): involved in, IEA; ISO
- Sirt1 (sirtuin 1): involved in, ISO; IEA
- Slc35d3 (solute carrier family 35, member D3): acts upstream of or within, IMP PMID:24550737
- Sqstm1 (sequestosome 1): involved in, IMP PMID:32385399
- Stat3 (signal transducer and activator of transcription 3): involved in, IMP PMID:12594516
- Sucnr1 (succinate receptor 1): involved in, IDA PMID:36977414
- Suv39h1 (suppressor of variegation 3-9 1): involved in, IEA; ISO
- Tmem18 (transmembrane protein 18): acts upstream of or within, IMP PMID:28811369
- Trpv4 (transient receptor potential cation channel, subfamily V, member 4): involved in, IMP PMID:23021218
- Tsku (tsukushi, small leucine rich proteoglycan): involved in, IMP PMID:31535079
- Twist1 (twist basic helix-loop-helix transcription factor 1): acts upstream of, IDA (part of energy homeostasis; occurs in brown adipose tissue) PMID:19345188
- Ubb (ubiquitin B): acts upstream of or within, IMP PMID:18299572
- Ucn3 (urocortin 3): involved in, IMP PMID:17360501; IMP PMID:20404164

Genes annotated directly: involved in, ISS; ISO (4):
- Sgip1 (SH3-domain GRB2-like (endophilin) interacting protein 1)
- Mlxipl (MLX interacting protein-like)
- Prkaa2 (protein kinase, AMP-activated, alpha 2 catalytic subunit)
- Aldh7a1 (aldehyde dehydrogenase family 7, member A1)

Shown not to apply (1):
- Tsku : involved in, IMP PMID:31767170

Further genes annotated to more specific terms (37):
- Acvr1c (activin A receptor, type IC)
- Adrb1 (adrenergic receptor, beta 1)
- Adrb2 (adrenergic receptor, beta 2)
- Adrb3 (adrenergic receptor, beta 3)
- Apoe (apolipoprotein E)
- Appl2 (adaptor protein, phosphotyrosine interaction, PH domain and leucine zipper containing 2)
- C1qtnf4 (C1q and tumor necrosis factor related protein 4)
- Cckar (cholecystokinin A receptor)
- Cfh (complement component factor h)
- Clic5 (chloride intracellular channel 5)
- Cntn2 (contactin 2)
- Cntnap2 (contactin associated protein-like 2)
- Enpp1 (ectonucleotide pyrophosphatase/phosphodiesterase 1)
- Gdf3 (growth differentiation factor 3)
- Gfral (GDNF family receptor alpha like)
- Gpr180 (G protein-coupled receptor 180)
- Gpr39 (G protein-coupled receptor 39)
- Hsp90aa1 (heat shock protein 90, alpha (cytosolic), class A member 1)
- Mapk14 (mitogen-activated protein kinase 14)
- Mc4r (melanocortin 4 receptor)
- Nmur2 (neuromedin U receptor 2)
- Pcsk1n (proprotein convertase subtilisin/kexin type 1 inhibitor)
- Pnpla3 (patatin-like phospholipase domain containing 3)
- Pparg (peroxisome proliferator activated receptor gamma)
- Prlh (prolactin releasing hormone)
- Rasal2 (RAS protein activator like 2)
- Rmi1 (RecQ mediated genome instability 1)
- Sct (secretin)
- Sctr (secretin receptor)
- Slc25a25 (solute carrier family 25 (mitochondrial carrier, phosphate carrier), member 25)
- Sorl1 (sortilin-related receptor, LDLR class A repeats-containing)
- Stk39 (serine/threonine kinase 39)
- Tbl1xr1 (Tbl1x/y related 1)
- Trpv1 (transient receptor potential cation channel, subfamily V, member 1)
- Ucp1 (uncoupling protein 1 (mitochondrial, proton carrier))
- Vgf (VGF nerve growth factor inducible)
- Wnk4 (WNK lysine deficient protein kinase 4)
